# enhanced long term potentiation

Organism: Mus musculus (genes given as human orthologs)
Source: Harmonizome dataset MPO Gene-Phenotype Associations
Set type: phenotype
Association: gene-phenotype associations from phenotyping studies of knockout mice
Measurement: association by various assays depending on phenotype

greater than the normal persistent robust synaptic response induced by synchronous stimulation of pre- and postsynaptic cells (Mammalian Phenotype Ontology, MP_0003008)

Genes (50):
AFF2 AP3M2 ARC ARHGEF9 ATAD1 BAIAP2 BTBD9 CACNB3 CAMK2A CCR7 CD247 CHRD CNR1 DGCR8 DLG4 FMR1 GAL GFAP GRIA2 GRIK1 GRIN2B HDAC2 ICAM5 ITPKA KCNAB1
KCNIP3 LAMA2 MAN2B1 MAS1 NBEA NCF1 NELL2 NRG1 NRGN OPRL1 PTN PTPRD PTPRZ1 RGS14 RIN1 RYR3 SHANK2 SLC18A2 SLC6A2 SLC6A3 SLC8A2 TMOD2 TSC2 TYROBP WASF1

Link: http://www.informatics.jax.org/searches/Phat.cgi?id=MP:0003008
